Curated Gene Ontology annotations of one organism
Evidence codes: ISS sequence or structural similarity

host cell membrane (cellular component, GO:0033644)
- VI (Head virion protein G6P): located in, ISS
- III (Attachment protein G3P): located in, ISS

host cell plasma membrane (cellular component, GO:0020002)
- P25131 (Putative Gene 1 protein): located in, ISS

Organism: Primolicivirus Pf1
